Gene list: retinal cone cell development (GO:0046549)
Species: Danio rerio
Database: FishEnrichr library GO Biological Process 2018
Set type: genes annotated to a Gene Ontology biological process

Genes (12):
thrb, eys, ush1c, tbx2b, six7, med24, thy1, synj1, hmx1, si:ch211-215c18, si:dkeyp-69c1, med27
